Organism: Drosophila melanogaster
Source: TransmiR v3, ChIP-seq

Level 1: binding at a predicted promoter (210):
dme-mir-4910, dme-mir-311, dme-mir-1011, dme-mir-4946, dme-mir-7, dme-mir-4951, dme-mir-4985, dme-mir-4968, dme-mir-313, dme-mir-279, dme-mir-3641, dme-mir-8, dme-mir-4965, dme-mir-13b-1, dme-mir-1003, dme-mir-308, dme-mir-999, dme-mir-955, dme-mir-1009, dme-mir-1013, dme-mir-4986, dme-mir-4978, dme-mir-303, dme-mir-263a, dme-mir-125,
dme-mir-307a, dme-mir-3645, dme-mir-4973, dme-mir-1015, dme-mir-986, dme-mir-9384, dme-mir-958, dme-mir-4948, dme-mir-2490, dme-mir-2496, dme-mir-2281, dme-mir-4953, dme-mir-2500, dme-mir-4945, dme-mir-9370, dme-mir-4943, dme-mir-305, dme-mir-970, dme-mir-987, dme-mir-287, dme-mir-4949, dme-mir-184, dme-mir-9377, dme-mir-4960, dme-mir-4915,
dme-mir-988, dme-mir-12, dme-mir-4983, dme-mir-4967, dme-mir-9379, dme-mir-13a, dme-mir-4974, dme-mir-2501, dme-mir-315, dme-mir-275, dme-mir-92b, dme-mir-973, dme-mir-2c, dme-mir-4987, dme-mir-281-1, dme-mir-4955, dme-mir-4954, dme-mir-9c, dme-mir-4975, dme-mir-1014, dme-mir-2495, dme-mir-9378, dme-bantam, dme-mir-995, dme-mir-276a,
dme-mir-1007, dme-mir-997, dme-mir-4977, dme-mir-4969, dme-mir-1010, dme-let-7, dme-mir-972, dme-mir-2b-1, dme-mir-998, dme-mir-13b-2, dme-mir-87, dme-mir-2491, dme-mir-1008, dme-mir-6-1, dme-mir-4941, dme-mir-281-2, dme-mir-1000, dme-mir-4914, dme-mir-4, dme-mir-375, dme-mir-11182, dme-mir-4913, dme-mir-10, dme-mir-79, dme-mir-3644,
dme-mir-278, dme-mir-982, dme-mir-9382, dme-mir-276b, dme-mir-5, dme-mir-6-2, dme-mir-282, dme-mir-4944, dme-mir-263b, dme-mir-967, dme-mir-929, dme-mir-966, dme-mir-9374, dme-mir-2279, dme-mir-iab-4, dme-mir-2493, dme-mir-1001, dme-mir-9380, dme-mir-277, dme-mir-4981, dme-mir-252, dme-mir-9385, dme-mir-9372, dme-mir-4984, dme-mir-4982,
dme-mir-193, dme-mir-4956, dme-mir-1006, dme-mir-306, dme-mir-2a-1, dme-mir-31a, dme-mir-4911, dme-mir-6-3, dme-mir-4918, dme-mir-4959, dme-mir-9375, dme-mir-954, dme-mir-994, dme-mir-991, dme-mir-190, dme-mir-2282, dme-mir-124, dme-mir-4919, dme-mir-1012, dme-mir-34, dme-mir-11, dme-mir-4980, dme-mir-996, dme-mir-4976, dme-mir-310,
dme-mir-993, dme-mir-4964, dme-mir-9383, dme-mir-100, dme-mir-2497, dme-mir-9369, dme-mir-9b, dme-mir-309, dme-mir-2489, dme-mir-219, dme-mir-14, dme-mir-4912, dme-mir-4952, dme-mir-965, dme-mir-971, dme-mir-4942, dme-mir-2535b, dme-mir-9371, dme-mir-4970, dme-mir-4963, dme-mir-4957, dme-mir-2494, dme-mir-4947, dme-mir-304, dme-mir-2283,
dme-mir-4958, dme-mir-2498, dme-mir-3643, dme-mir-33, dme-mir-1005, dme-mir-1016, dme-mir-31b, dme-mir-316, dme-mir-10404, dme-mir-4940, dme-mir-286, dme-mir-980, dme-mir-9388, dme-mir-9a, dme-mir-2492, dme-mir-92a, dme-mir-9381, dme-mir-2b-2, dme-mir-1, dme-mir-4972, dme-mir-iab-8, dme-mir-312, dme-mir-9373, dme-mir-2a-2, dme-mir-3,
dme-mir-981, dme-mir-318, dme-mir-974, dme-mir-317, dme-mir-4908, dme-mir-4971, dme-mir-992, dme-mir-4962, dme-mir-3642, dme-mir-283

Transcription factor: zld (zelda)
